Gene list: PMC3973632 F5
Species: Homo sapiens
Database: Enrichr library PFOCR Pathways 2023
Study: PMC3973632
Set type: genes read from a pathway figure of a published paper
Resource: https://pfocr.wikipathways.org/

Genes (16):
- BUB3 (BUB3 mitotic checkpoint protein)
- CDC20 (cell division cycle 20)
- CDC45 (cell division cycle 45)
- CDC6 (cell division cycle 6)
- CDC7 (cell division cycle 7)
- CDK2 (cyclin dependent kinase 2)
- CDK7 (cyclin dependent kinase 7)
- DBF4 (DBF4-CDC7 kinase regulatory subunit)
- E2F1 (E2F transcription factor 1)
- MDM2 (MDM2 proto-oncogene)
- ORC3 (origin recognition complex subunit 3)
- ORC5 (origin recognition complex subunit 5)
- PCNA (proliferating cell nuclear antigen)
- RAD21 (RAD21 cohesin complex component)
- SKP2 (S-phase kinase associated protein 2)
- SMAD4 (SMAD family member 4)
